Relations of Homo sapiens JPH4 in curated interaction databases, through Pathway Commons

JPH4 interacts with AGAP3 (IntAct/BioGRID) [PMID 28514442, 33961781]; ARHGAP29 (IntAct/BioGRID) [PMID 28514442, 33961781]; ARMC8 (IntAct/BioGRID) [PMID 28514442, 33961781]; BCR (IntAct/BioGRID) [PMID 28514442, 33961781]; C1QBP (IntAct/BioGRID) [PMID 28514442, 33961781]; CACNA1D (BioGRID) [PMID 31461656]; CACTIN (IntAct/BioGRID) [PMID 28514442, 33961781]; CCDC14 (IntAct/BioGRID) [PMID 28514442, 33961781]; CDK13 (IntAct/BioGRID) [PMID 28514442, 33961781]; CLASRP (IntAct/BioGRID) [PMID 28514442]; CLK2 (IntAct/BioGRID) [PMID 28514442]; CSNK2A1 (IntAct/BioGRID) [PMID 28514442, 33961781]; CSNK2A2 (IntAct/BioGRID) [PMID 28514442, 33961781]; CSNK2B (IntAct/BioGRID) [PMID 28514442]; DNAJC13 (IntAct/BioGRID) [PMID 28514442, 33961781]; FAM171A2 (IntAct/BioGRID) [PMID 28514442, 33961781]; GCC1 (IntAct/BioGRID) [PMID 28514442, 33961781]; GID4 (IntAct/BioGRID) [PMID 28514442, 33961781]; GID8 (IntAct/BioGRID) [PMID 28514442, 33961781]; GPATCH8 (IntAct/BioGRID) [PMID 28514442, 33961781]; IFT22 (IntAct/BioGRID) [PMID 28514442, 33961781]; IFT74 (IntAct/BioGRID) [PMID 28514442, 33961781]; IFT81 (IntAct/BioGRID) [PMID 28514442, 33961781]; JPH3 (BioGRID) [PMID 33961781]; KBTBD7 (IntAct/BioGRID) [PMID 28514442, 33961781].
JPH4 interacts with KCNN4 (BioGRID) [PMID 31461656]; MAEA (IntAct/BioGRID) [PMID 28514442, 33961781]; MALSU1 (IntAct/BioGRID) [PMID 28514442]; MICAL2 (IntAct/BioGRID) [PMID 28514442, 33961781]; MKLN1 (BioGRID) [PMID 33961781]; MPRIP (IntAct/BioGRID) [PMID 28514442, 33961781]; MRS2 (IntAct/BioGRID) [PMID 28514442, 33961781]; MYO10 (IntAct/BioGRID) [PMID 28514442, 33961781]; OBSL1 (BioGRID) [PMID 31343991]; OSBPL3 (IntAct/BioGRID) [PMID 28514442, 33961781]; OSBPL6 (IntAct/BioGRID) [PMID 28514442, 33961781]; PAXBP1 (IntAct/BioGRID) [PMID 28514442, 33961781]; POM121 (IntAct/BioGRID) [PMID 28514442, 33961781]; POM121C (BioGRID) [PMID 28514442, 33961781]; PPP1R12C (IntAct/BioGRID) [PMID 28514442, 33961781]; PRRC2B (IntAct/BioGRID) [PMID 28514442, 33961781]; PRRC2C (IntAct/BioGRID) [PMID 28514442]; PTPN14 (IntAct/BioGRID) [PMID 28514442, 33961781]; RAD18 (IntAct/BioGRID) [PMID 28514442, 33961781]; RANBP10 (IntAct/BioGRID) [PMID 28514442, 33961781]; RBMX2 (IntAct/BioGRID) [PMID 28514442]; RMND5A (IntAct/BioGRID) [PMID 28514442, 33961781]; RYR2 (BioGRID) [PMID 31461656]; SCML1 (IntAct/BioGRID) [PMID 28514442]; SMYD2 (IntAct/BioGRID) [PMID 28514442].
JPH4 interacts with TJP2 (IntAct/BioGRID) [PMID 28514442]; TMED1 (IntAct/BioGRID) [PMID 28514442, 33961781]; TRIOBP (IntAct/BioGRID) [PMID 28514442, 33961781]; UACA (IntAct/BioGRID) [PMID 28514442, 33961781]; UBE2A (IntAct/BioGRID) [PMID 28514442, 33961781]; UBE2O (IntAct/BioGRID) [PMID 28514442, 33961781]; UBQLN1 (IntAct/BioGRID) [PMID 32296183]; UBQLN2 (IntAct/BioGRID) [PMID 32296183]; VAMP3 (IntAct/BioGRID) [PMID 28514442]; VANGL1 (IntAct/BioGRID) [PMID 28514442, 33961781]; VANGL2 (IntAct/BioGRID) [PMID 28514442, 33961781]; WBP11 (IntAct/BioGRID) [PMID 28514442]; WDR26 (IntAct/BioGRID) [PMID 28514442, 33961781]; YPEL5 (BioGRID) [PMID 33961781]; ZC3H18 (IntAct/BioGRID) [PMID 28514442, 33961781]; ZNF638 (IntAct/BioGRID) [PMID 28514442, 33961781]; ZSWIM8 (IntAct/BioGRID) [PMID 28514442, 33961781].